Organism: Xenopus tropicalis
Source: Gene Ontology annotations
Aspect: cellular component
Evidence codes: IBA biological aspect of ancestor; IEA electronic annotation

Genes annotated directly: part of, IEA (6):
klc4, kifc2, kif3b, klc1, kifap3, kif3c

Genes annotated directly: part of, IBA (17):
kif13a, kif13b, kif20a, kif22, kif23, kif28, kif6, kif9, LOC100490836, LOC100497128, LOC108648793, LOC108648901, LOC116407755, LOC116407776, nde1, ndel1, XB5953084

Further genes annotated to more specific terms (2):
borcs5 kif3a

GO term: kinesin complex
Any complex that includes a dimer of molecules from the kinesin superfamily, a group of related proteins that contain an extended region of predicted alpha-helical coiled coil in the main chain that likely produces dimerization. The native complexes of several kinesin family members have also been shown to contain additional peptides, often designated light chains as all of the noncatalytic subunits that are currently known are smaller than the chain that contains the motor unit. Kinesin complexes generally possess a force-generating enzymatic activity, or motor, which converts the free energy of the gamma phosphate bond of ATP into mechanical work.
Identifier: GO:0005871
Parent terms: is a microtubule associated complex
Child terms with annotated genes: plus-end kinesin complex (1); kinesin II complex (2)
